Organism: Homo sapiens
Source: miEAA, miRWalk GO mature

microRNAs (15):
- hsa-let-7b-5p
- hsa-miR-1-3p
- hsa-miR-148a-3p
- hsa-miR-155-5p
- hsa-miR-181a-3p
- hsa-miR-181a-5p
- hsa-miR-192-5p
- hsa-miR-26b-5p
- hsa-miR-324-3p
- hsa-miR-331-3p
- hsa-miR-335-5p
- hsa-miR-425-5p
- hsa-miR-615-3p
- hsa-miR-93-5p
- hsa-miR-98-5p

microRNA set: GO0030897 hops complex
